# RBFOX2 (RNA binding fox-1 homolog 2) (part 3 of 6)

Organism: Homo sapiens
Source: GTRD 20.06
Method: at least one ChIP-seq meta-cluster of the factor in the promoter, -1000 to +100 bp from the transcription start site

Bound genes, continued:
ZNF25-DT, ACBD5, APTR, LINC00383, FGF2, ASF1A, MADD, POLR2H, LYSMD2, ZFAND2B, FAM174C, ZNF804B, TRAPPC6A, WWC2, MANEA, H2BC7, G0S2, AIDA, MIR638, MIR4734, S100A10, AL162258.2, CMPK1, TFAP2A, GTF3C2-AS2,
ZNF761, COX5A, DARS1-AS1, CD53, SUMF2, TM4SF1, NUCB1-AS1, SERINC2, AC026770.1, SENP5, FGGY, LINC00574, IPO11, RNU6-1099P, TGFBI, SLC13A3, EIF4EBP3, FAIM, GRB14, KLHL32, ENSG00000223475, NFIL3, MKRN2, BEX2, CACNB1,
ZIC2, C8orf33, RBFA, ENSG00000235501, HELLS, LOC124903031, MCM5, BRPF3, HEATR5A, PPAN, C1RL, GRAMD1A, TBC1D8, USP27X-DT, RAD50, CERS6, AC069234.3, RPS2P37, ENSG00000273654, SPINT1, NUAK2, LOC105371062, USP36, TRAPPC13, AP3D1,
CYB5R3, LINC01979, ARL5A, AC233992.3, ENSG00000233483, RPL36A, LINC01089, STAR, GLUD1P3, NAT1, PIR, ZDHHC6, CDC20, LCN6, C1QTNF6, AC012676.4, AC091564.6, TSPO, TBKBP1, CTNNBIP1, SLC39A1, SCARF1, AL022313.2, SRA1, CHRNA1,
MTMR8, ENSG00000251450, GAL, EEF1AKMT1, RAB4A, ZNF527, MIR3678, MMADHC, MAGOHB, CLN3, KLHL25, PHPT1, TUBE1, AL110115.1, LEAP2, DCUN1D4, MIR6747, SMIM7, VIPR1, PCSK1N, DCTPP1, TOMM22, BCL7C, BLOC1S3, ARHGEF9,
VPS72, BLOC1S5, DNAJC6, DSTYK, RPL26L1-AS1, BTN3A1, RNA5SP174, AC080013.5, MIR4525, FRMD4B, SPOCD1, SYPL1, ZFYVE21, HIST1H3B, ACOX3, ENSG00000235663, PXN, BCAT2, COQ2, ENSG00000248554, ZFX, FZR1, FRMD6-AS1, TPST1, PRMT6,
ENSG00000258957, R3HDM2-DT, CCDC12, ENSG00000258527, SMIM10, GTPBP2, GRK2, ATP1B3, ZNF229, SNORA73A, FOXRED2, LINC03146, LATS2, CASP1, USHBP1, RN7SL525P, JDP2, CASKIN2, CREB1, NEMP2, HAUS8, STAG3, MLH1, LINC00858, CYP1B1,
NKIRAS2, ENSG00000214796, LINC02323, ENSG00000231424, OGFR-AS1, GFM1, WDR87, AC009118.2, NSA2, ENSG00000260081, PPP1R7, PPP4R3B, ZBED3-AS1, GARS1, SUZ12, ENSG00000245910, CPEB2-DT, LINC02611, PLCD1, TLX1NB, CCDC74A, CAPN12, LGI4, GAB2, CCDC85C,
POLR3GL, RACGAP1, DUS2, PHF5A, ZNF517, CHPF, SNORD104, DDX53, SUPT20H, ALG1L9P, POM121, SLC22A31, KCNIP3, LSS, AC108488.1, ZNF703, RINT1, LINC01399, LINC02709, PAIP2B, AC078802.1, ZNF460, RAB24, SCART1, BRF1,
UCA1, SLC26A10P, RBM33-DT, DKC1, EXOSC5, CNTD1, COMMD1, ENSG00000257489, IL6ST, ENSG00000198211, NENF, SRP19, NLRP2, NPAT, HSD11B1L, HSPB1, ENG, RBM22, TUBGCP6, MCMDC2, LMX1B, ENSG00000283577, LUC7L, AC127002.2, SLC35H1,
BBIP1, ZNF865, PRPH, PLPPR3, PHF11, DDX21, ENSG00000234142, REX1BD, BOLA2P2, E2F8, NOC3L, CYB5R4, CLMN, IKBKB, CPSF7, TMEM191C, AC231533.1, MIR3180-5, SPATA4, C6orf136, RPN2, ENSG00000279879, MRPL39, NBPF14, FLVCR1,
HNF1A-AS1, ENSG00000272647, FASTKD4, GK, MYBBP1A, ENSG00000267905, RAB40C, CD46P1, MAP4, ATF6B, ENSG00000230258, AC010976.1, PRODHLP, AC020978.4, ENSG00000266202, KRR1, MACROH2A1, MINPP1, AC012306.2, UQCC6, BAZ2B-AS1, ATG101, GRB10, ENSG00000247853, ENSG00000257839,
C3orf85, PLEKHH1, H2BC16P, N4BP2, ENSG00000253552, AL136131.3, FDXACB1, UBXN11, FAM117B, IKBKB-DT, PCBP3, SNORD3J, AC093620.1, PCSK5, ANXA2R, TKFC, ENSG00000229167, GLG1, SNAPC4, PSPN, DSC3, PSMD7, ZNF787, MSANTD4, MST1L,
ENSG00000240006, AL513320.1, MBD4, EIF3K, BNIP3L, HGSNAT, AL512625.2, OGFR, CDO1, RAB5B, ARPC1A, RXYLT1, LAMA2, ENSG00000237331, TMED4, ENSG00000260281, KIF5B, NPTN, CD59, IARS1, PNPLA4, SUCO, USP43, CCNB2, ENSG00000225938,
ENSG00000250508, ATXN3, ENSG00000274272, GALNT6, PHAF1, R3HDM1, TOR2A, SFXN3, ENSG00000280302, BLOC1S2, AP001062.2, SIRT5, BCL7A, ENSG00000279137, NEAT1, MIR3189, EGR3, TSPYL2, PLD6, SEPTIN9, BANP, SLIT1, CPAP, ARRDC4, UEVLD,
ENSG00000185168, ACO2, FBXL19, MBD6, AC145285.6, PTPRF, ENSG00000258870, FAXDC2, TIAL1, DMAC2L, AC121338.2, CHI3L2, ACP1, TRMT61A, ENSG00000258741, MAML2, ANLN, ZNF599, VARS1, LINC00471, KANK1-AS1, RFX5, DYNLT4, ZFAND2A-DT, TRA2B,
COL16A1, RNU5E-4P, LOC107986277, CHST12, RHOBTB1, ADCY4, ZNF606, ENSG00000255966, ACAA2, AC015631.1, FBXW4, AC007881.3, PPP1R12A-AS1, PIEZO2, VDR, BLMH, NCAPD3, SEC13, WDFY3-AS2, LRRC8C, LEFTY1, BCL2L2, FGF18, CHEK2, AC243965.2,
AP3S2, PFKL, LINC02280, ERLEC1, ZC3HC1, RPAP1, FBXW7, TUBB, ENSG00000232063, AC006116.9, ENSG00000277427, PELO, MIR3944, H2BC1, MANBA, MUS81, HAS3, WDR90, TEX19, IQGAP3, TRIM41, GPR39, EXTL3-AS1, TM9SF2, PBXIP1,
AC092941.2, AL391262.1, LZTR1, IL23R, SNED1, HAUS5, PGK1, SLC6A19, ENSG00000259191, PGLS-DT, AK7, ZNF566, RNFT1, ADCY7, TNFRSF11A, CNEP1R1, NOP35P1, LUC7L3, PI4KAP1, ESPNL, L3HYPDH, ARPC5L, SHC1, KIF22, DHCR7,
MEX3B, BLOC1S1, THOC5, SGO1, CLK4, ZNF467, DDX11L2, PHKA1, PHF8, ZFP90, MST1R, SALL1, CANX, TMEM168, ENSG00000229862, CASC11, LIMK2, MRGBP, ENSG00000269514, IQSEC1, YWHAZ, PERP, FRMD3, PCMT1, RNF170,
ENSG00000280530, PLAGL1, CTSB, SAAL1, AL035427.1, AC006213.2, TRAK2, SNORD49A, WNT2B, SARNP, MBTPS1, CARS1, SFT2D3, ENSG00000262001, HOOK3, RBM27, EIF2B5, ZSWIM4, GTF2IRD1, SERPINC1, ZFYVE16, RRBP1, ENSG00000269533, RPS20, PRPF4,
GFOD2, GNB1-DT, NBEA, NUP50, AC093503.1, FDPS, MTF2, NINJ1, ZMYND8, SLC41A3, LNCTAM34A, FHOD1, SP6, NME4, ARHGEF26, C4orf33, L3MBTL1, ENSG00000269921, ENSG00000269968, RAD21L1, PALM2AKAP2, DZIP3, ZNF507, ZDHHC8, CLASP2,
ORC5, QSER1, UCP1, ENSG00000232104, SATB2, MRPL3, TBC1D8-AS1, TM4SF19-AS1, CTHRC1, NOTUM, HSPB6, CNTLN, CCNYL7, NFKBID, ORC6, AP001628.1, CYRIB, RF02164, C19orf48P, DEPP1, STK17B, SERPINA11, TFPT, ENSG00000223791, CHCHD3,
C1orf21-DT, AC008878.4, EIF4E2, CATIP-AS1, PPP4R2, TAF4B, DGUOK, ENSG00000279613, PKP3, SNORD82, MRPL32, ENSG00000241112, ENSG00000279430, CFAP43, AC093484.2, AGBL5, C19orf12, ZNF491, TNFRSF10D, DNAJC30, SUGT1, XPC, LOC105371824, VIM, RPL34,
AC020659.2, ZDHHC14, CD9, CCDC152, NECTIN3, TRIB1, IL17RA, SNX25P1, NDUFAF7, AC008406.3, LIN54, SSB, ENSG00000279785, MIR6076, THAP7, AC004771.3, FERMT3, NAA50P2, RPL8, PTPA, AC006547.2, TRIM13, RGR, PROKR1, ONECUT1,
DHCR24, MRPS9, ATG16L1, CEBPB, RNASEH1, PAPOLA, MIER3, TUBA3C, HILPDA-AS1, CISD1, SIL1, DYNLL2, TOP3A, PXMP2, RBM4B, MIR3912, ZKSCAN1, NCKIPSD, TMUB2, DCXR, DCTN4, ARC, PKMYT1, ENSG00000282870, ENSG00000283515,
UGGT1, AC130651.1, TMEM269, DENND4C, DKKL1, CENPBD1P, ENSG00000255508, UCK1, TBC1D5, PLCXD2, MEF2C, CD40, CA5BP1, ENSG00000260714, NOTCH4, ZNF818P, ZNF845, FOXK1, LFNG, KLHL28, AC097534.1, LOC124901405, PIH1D1, MCF2L, B3GNT5,
RPS14, PER2, ENSG00000249572, RNA5S12, IL11, LINC01409, CYB561A3, DHX37, LUC7L2, ZBTB42, MT1X, LINC00173, VPS33B-DT, ENSG00000271849, CYP4F3, ZCCHC2, CACYBP, SCRN1, UNC13D, LTN1, AC245014.3, ASH1L, C2CD5, AC010525.1, SDR42E1,
SCCPDH, LSP1, GLS, PTGDS, ENSG00000245552, PNPT1, MBP, ENSG00000245750, DNAJC18, SLC26A6, PPP1R37, ENSG00000214347, LINC01667, MRPL14, ACSL3, AC020656.1, LENG1, TRIM37, PCOLCE, ZNF821, TES, CACTIN, RGS20, UBE3D, YIPF1,
NDST1, PLIN2, SLC2A2, C2, RNY1, GCN1, EIF3I, AASDH, NIPAL3, NDUFC2-KCTD14, LOC105369147, GFER, SP1, AC018653.1, TMEM184A, ADGRG5, ERI2, IL40, MAGOH-DT, CCDC86, EXTL2, SH2D4A, SMIM19, PTOV1, DHRS4L1,
NANOS1, PIAS1, ATG4B, ZNF626, MRPS12, CHID1, INO80E, AC106739.1, FXN, RASGRP2, CRIP3, ERO1B, CCDC71, RRAD, CBX5, PHF20L1, DAP-DT, AC073263.2, HLA-L, RNA5SP530, ZNF514, IMPDH1, ENSG00000242686, PIGK, ENSG00000261832,
SLC9A8, ZNF740, AC079447.1, ENSG00000237021, GMPR, MAP3K6, LOC105372480, MAP4K2, DCAF11, ENSG00000280116, GORAB, UTP20, LINC01732, ENSG00000218537, ZNF691, OSR2, SNORD100, AP000769.2, HLA-K, SLC39A6, VLDLR-AS1, ICAM1, NDUFB2, ENSG00000223546, TWNK,
SOD1, SYTL3, MCM10, ZBTB6, MAGI3, TSNAX-DT, SPRY2, EEF1G, ODAD1, NBPF9, ESAM, TMOD3, LIPT2, ERLIN2, ENSG00000224963, LTK, WASL, SPATA41, FAM86B3P, AL157400.5, YEATS4, C1orf122, ENSG00000180071, ZNF232, WDR5B,
KIF16B, AL355803.1, PXT1, RAB10, PAK1IP1, DYRK2, ENSG00000203761, NSUN6, FAM171A1, ENSG00000224063, ZNF584, ZXDC, LOC124902629, KRT8P12, LINC01348, SNHG1, TXNDC12, AKT2, LINC02971, AC008608.2, KATNAL2, ENSG00000230647, OSR1, THOC6, SPIDR,
ENSG00000251003, ENSG00000267475, UBE2W, TCP1, MACO1, SLC12A6, MOAP1, MSH5-SAPCD1, EOMES, WDR48, KLHL27, ITFG2-AS1, CNPPD1, ZNF136, KIF1B, ARG2, MIR138-2, GRPEL1, CETN3-AS1, SNORD110, ITGB4, C1orf21, UBE2Q1, GGCTP1, CSDE1,
HPS5, NR2C2, ENSG00000273299, MIR146B, TMEM214, PPP3CA-DT, INTS12, TTF2, FNDC4, ENSG00000228393, MED16, ENSG00000270607, HEMK1, SNRNP40, FAN1, SLC35A4, SMCR8, GPD1L, CBL, CSNK1D, NDUFV1, DCLRE1C, RGS2, SRGAP1, POLR1H,
LIFR, TADA3, VIPAS39, MRPS18B, CCDC102A, AC005920.1, ATOSB, ORAI3, PRKAG1, USP9X, ENSG00000254635, AC104187.1, DCTN6-DT, ARMH3, MIR6759, KBTBD6, COL18A1, AC009403.2, SSR4P1, LCIIAR, ENSG00000186854, CD274, ATM, ENSG00000233871, H2AC13,
PITRM1, LINC01252, AGXT, TCF25, ENSG00000259475, ENSG00000245958, CES3, PAXIP1-DT, LSM4, SYTL2, VMAC, CD33, RAVER1, QSOX1, ENSG00000228146, IK, DDX11L5, ENSG00000232065, HMG20B, TFR2, CYP21A2, RNVU1-4, TLR5, RSPH14, ST7L,
FANCE, LYN, LBR, WASHC2C, COPS4, DBF4B, PSMA4, NMRAL2P, SETD5, SEPTIN7P2, ZKSCAN5, LLGL1, ENSG00000196741, RAD21, WASHC5, RSPH3, TTLL5, CDR2L, TOMM70, OIP5, ENSG00000237194, ENSG00000240180, RPL22, RBM15B, ABR,
SLCO4A1-AS1, PRKAR2B, AMT, ZNF557, PGBD4, MAEL, AC026458.2, RAVER2, ZNF180, GOLGA1, AC074135.1, RUMY2, TMEM51-AS1, ARL3, DKK1, HINT3, FAM27B, AKT1, EIF1AD, RGS19, AZU1, ENSG00000249494, LOC100131496, NXF1, LINC00863,
ENSG00000257808, TLN2, GPRC5B, TNFRSF10B, IL17RC, FZD7, LZTS1, AIF1L, C1orf232, SNRNP25, CPA1, CKMT2, MRFAP1, NPEPPS, CBFA2T2, LRRC24, TMEM150B, GALK1, GNG7, CDK13, CSNK1G2-AS1, LAIR1, TSPAN9, PPP2R5D, AC022400.2,
ENSG00000225511, DUSP28, MTERF1, PSTPIP1, WDR27, RHBG, NSD2, MAX, TBR1, RPS7, TMEM220, SNAPC3, HDHD5, PAFAH1B3, ARF5, CHDH, ENSG00000213999, IER3IP1, TJP2, VCP, ENSG00000258325, ENSG00000247735, ZNF383, RPL37, CD276,
RC3H1, PET100, TAF15, AP001469.3, DHRS4, ENSG00000224321, RN7SL820P, RPS10-NUDT3, MYO5C, TFF3, ENSG00000258968, F3, LINC00540, MYNN, SLC67A1, PRKAA1, ENSG00000267858, PRDM4, KRT10, KLHL18, SLC25A14, IRF4, SMYD4, LINC02987, PRR11,
UHRF2, SELENOW, THYN1, ADD3-AS1, CEMIP, ENSG00000258465, CLTC, IPO7, RANBP3-DT, TENM3, LOC105371083, FBF1, NMNAT3, ZNF616, AL356481.3, EME2, SRP72, ENSG00000235262, HSD52, IL2RB, IQCN, ENSG00000247324, LOC101927609, SCFD1, DMD,
ENSG00000250938, ATG9A, ZNF778, RBM48, PIMREG, BEX5, FDX2, BOP1, ENSG00000259687, RANBP6, KRTCAP2, C3orf38, MELTF-AS1, HEPACAM, SCYL1, AL136301.1, MMP23B, ENSG00000241721, TRAF2, SNORD36C, RIN3, SNORD35A, ERP29, GTPBP8, MRPS17,
CDH1, PCNX4, ENSG00000253258, SNRPB2, ENSG00000248796, PBK, PER3, DRC5, MIR212, FAM81A, ENSG00000257433, LINC00641, FBXO31, ZEB2, RAB3IP, KYAT1, ABCA17P, PRR36, CPT1A, ENSG00000234261, VCF1, IFFO1, ALDH6A1, CFAP69, GLYR1,
H1-9P, BAZ2B, PSMC1, ADCY10P1, AC005759.1, MIR4713HG, ST13, JMJD6, CIP2A, ENSG00000224323, LOC102724023, AC020558.1, CTNS, RAB40B, SCARF2, PYGL, GPR108, CCT7, BAG2, DPH3, SHQ1, MIR145, ELOVL7, ATP1A1-AS1, ERFE,
MAN2B2, LARGE1, ANTKMT, ENSG00000220804, NDUFAB1, RABGAP1L-DT, CAB39, FHL2, ATP6V0E2, MAU2, ZNF394, CC2D1B, BRK1, KLHL6, YJEFN3, TMEM106A, RELL1, AK9, PLAAT2, SMIM14, ENSG00000268107, DNAJB5-DT, RLIG1, ENSG00000283352, ELL,
ADK, NAA16, ENSG00000271119, CASP4, OGDH, NR3C2, ZC3HAV1L, PC, FNDC3B, PTPRS, GADD45G, SMAD4, ENSG00000225169, FAM234A, HAR1B, MYL12-AS1, FLYWCH2, SKIL, ENSG00000283430, ENSG00000255921, NABP1, ENSG00000255513, ZNF440, MDM2, PDE5A,
DNAJC7, WDR83OS, ABALON, STAG3L3, KMT5B, ENSG00000260493, SPATA7, CYP2E1, ZAR1, HEMK2, MSMO1, AGBL5-AS1, KLF7, TERF2, LOC105378289, UQCR11, LYNX1, DNAJB3, KBTBD6-DT, ADORA2A-AS1, NCAPD2, LINC02722, TMEM25, IPO9, ENSG00000233937,
DAXX, ENSG00000225302, UQCC1, DNAJA3, RRAGC-DT, LINC01465, EP300-AS1, SWSAP1, MAB21L4, PEF1, SARS1, ENSG00000272086, AP3M2, ZNF702P, CASTOR2, AGTR1, CFAP53, AC084864.1, FAM219A, AL353801.3, MGAT3, CHST10, MYCBP2, AC002470.1, SHMT2,
NCMAP, P2RY2, TYW1B, ENSG00000230695, AC024361.1, BOLA3-DT, ZSCAN18, EXPH5, ENDOD1, LINC02288, FUZ, BIN1, NT5DC1, CYC1, GPRC5A, ENSG00000215146, ENSG00000265313, SLC16A3, ATP13A1, SMARCB1, ZNF778-DT, RNF139, PIBF1, NFATC2, PPP6R3,
ENSG00000260882, RRP8, EIF4B, MIR4999, PCBP2, USP25, DMPK, AKAP1, DUSP13B, SLC25A29, EMX1, SLC27A6, AC026471.5, ENSG00000258457, ENSG00000204860, TSC22D1, ENSG00000269547, AL121894.2, PARD3B, UBR1, ENSG00000273049, METTL25, SACK1H, SNORD12C, ENSG00000151327,
EIF3F, SLC7A7, EIF4H, SLC39A13, LATS1, ZKSCAN8, SNORD2, MIS18A, B4GAT1-DT, SNORD7, NR4A2, AC005224.1, CARNMT1, AC008763.1, SNHG20, PRKAR2A, ENSG00000253172, ZNF611, CCDC121, RNF141, NR2F2-AS1, MDH1, EWSR1, STK17A, ASIC1,
ENSG00000279689, TRIP12, METRNL, SH3GLB2, AL358472.4, ORMDL3, NDUFB11, AAGAB, PDE9A, MYO10, AL139099.1, SON, TMEM256, LOC105370047, S1PR4, ENSG00000250644, TMA7B, ENSG00000266959, LINC03034, CCDC51, OLFML2A, SCHLAP1, PPP4C, EPOR, AL034374.1,
SNORA57, AXIN1, RASA1, TOP3B, SNX9, CCNJL, FAM181A, LAP3, WDR53, ENSG00000187534, AL354892.1, BLTP1, HFE, AL035420.3, MOB1A, PDXP, SNX31, MICAL2, MCM7, QRICH1, AC020907.4, ENSG00000273432, TRAPPC2B, SLC66A2, LCN12,
MAP3K15, YTHDF2, FAM151B, MOGAT1, INSR, TMEM160, GNA15-DT, MIPOL1, PPIB, SMTNL2, CCDC167, ENSG00000214646, ENSG00000269026, AGPS-DT, STK11, MAPK8IP2, TTR, ENSG00000255054, ZFYVE19, RPS13, UGT8, DDX59, ZNF273, EPS8, CRTC1,
ENSG00000249846, RABL2A, DHX40, ESS2, ENSG00000275294, MIR7111, SLC71A2, LINC03064, ENSG00000260899, MCPH1-DT, RYK, ENSG00000227589, LINC00941, DPM1, RPL10A, POLR1C, ASAP3, TCAM1P, SNORA14B, ENSG00000279539, RNVU1-3, ZDHHC8BP, DAW1, AL627230.4, NIPAL1,
CDK12, CAPN5, RAB30, SEC24C, LINC01980, AC092849.2, SCRN2, ZCCHC7, MRPL38, ARB2A, MRPS7, TNXB, AC018653.3, ENSG00000248015, TPRG1L, ENSG00000260007, NTPCR, LOC105370921, PRCC, COX6B2, LOC124900193, RNF166, NFIC, MYL4, CTXN1,
FGF5, DSCR9, ZFPM1, RN7SKP175, TCAF1, PTGES2-DT, NFIX, ENSG00000227946, BMS1P1, SAMD10, CCDC174, ENSG00000170089, ZNF212, CKAP2, H1-4, CD81-AS1, APOB, RHPN1-AS1, ADGRF3, UCN2, SNORD14C, PPP2CA, RRAGB, CDK5RAP2, FIRRM,
AC084871.1, LMX1B-DT, BCDIN3D, CENPF, ITPK1, FAM110C, SHOC2, SLC35G2, PDSS2, PCED1B-AS1, MST1, UTP18, ENSG00000283332, RSAD2, ENSG00000231170, TGIF2, DGKQ, AC008750.4, TDRKH, APOC3, ZNF629, LIN28B-AS1, GRM7-AS3, MYL12B, DSP-AS1,
TMPRSS9, MAP7D3, ENSG00000111850, ARHGEF2-AS2, NBR1, ANKRD17, ARPC2, AL135905.1, HMGN1, PREPL, NEPRO-AS1, ENSG00000238123, REC8, CTDNEP1, EFCAB12, RBM27-POU4F3, ZNF649, DNAAF4-CCPG1, ENSG00000227001, AC124057.1, AL161756.1, HECTD3, DPEP2, CYP26A1, MAGEB1,
DSCR8, MRPL30, RFT1, TPRA1, SPMIP5, ENSG00000278217, RPS15A, PRRT1, TEPSIN, CTSL, MANSC1, GPBP1L1, MICU1, GLRA3, RALGAPA2, SNORD52, PAF1, TPD52L2, MTA1-DT, SHLD2, LOC124902453, MPZL3, CFH, H3C12, SERPINB8,
CMC1, RAB1B, METTL15, AGGF1, POP1, MOGAT3, ENSG00000254610, NDUFS3, CTCF, RAB12, STX11, GLIS2, PROSER2-AS1, DHX15, MRM1, NOS3, ENSG00000251026, RAP2C-AS1, PDGFC, SH3PXD2B, PUS7L, PHF10, AK2, PIP4P2, KNOP1,
FTSJ3, ENSG00000273154, ZNF503, MRPL49, SMIM29, RABL2B, NXT1, ZBTB47, THEMIS2, SNX25, RAN, EPHA3, AL157400.3, ZHX1-C8orf76, SHFL, GPT, NUDT17, PYGO2, ENSG00000279791, RTL8A, ZNF582-DT, AMIGO2, TSNAX-DISC1, MRPL18, MIR324,
AP001172.2, ZDHHC3, YWHAB, MIR4766, FYRD1, GPR158, EID1, NAPB, LRRC3-DT, CIAO3, NR1D2, PTPRD, SLC9A1, AGBL3, ETV7, GTSF1, NR2C2AP, SLC67A2, ENSG00000271888, BTN3A2, ABHD4, FOXP4, LRP1, C14orf132, CALM2,
AC119427.1, MSL3, TMEM50A, ENSG00000253133, ENSG00000280187, AC005726.2, C7orf25, DCPH1, DLGAP4-AS1, ENSG00000228709, PPCS, GTF3C3, RSPH9, USP13, ACYP1, ENSG00000272104, SNORD65, MTMR14, LINC01448, NUDT8, MIR191, TYMP, ZNF221, EPHX2, TOP2B,
ARL16, HIF1A-AS3, PKM, GINM1, RC3H2, LPGAT1-AS1, TRPT1, DHX58, RTCA, CKB, RAD51AP1, ENSG00000213453, CHADL, CHCT1, GPR199P, TCF24, RNF208, CCDC127, GARRE1, CEBPG, KAT5, USP7-AS1, ENSG00000234771, ENSG00000248092, LINC00689,
CRYBG3, AC005562.1, POLR3E, ENSG00000271500, PGAM5, GLUD1P2, TP53INP1, PDCD6IP, SLC35A5, ENSG00000257155, COA8, ANKRD13A, HDGFL2, FARS2, RNF113A, TMEM154, TRPV6, TNFSF14, PIP5KL1, MON2, AC009812.1, BYSL, SAXO3, NAGK, AC083880.1,
CNRIP1, MBIP, SOCS1, TMEM161B, XXYLT1, BMP2K, MIR4530, IFRD1, WDR24, MGRN1, CYP24A1, ETNK1, TOMM34, BX323046.1, SLC12A7, SACK1E, AC087388.1, GORASP2, TM2D1, SLF1, AZGP1, C11orf58, SNORD55, C1D, AL139246.5,
SSPOP, ST8SIA6, RNF149, PIERCE1, PPARG, PLAG1, DHX36, TEDC1, ENSG00000234426, CIZ1, AL022328.1, HNF4A, GYS1, AL031848.2, VSNL1, RAC3, RPL4, OXLD1, LOC124900414, GPX2, LIG4, P3H4, TRIM26, FARP1, SNORA31,
TSC22D4, ENSG00000273004, PTPRB, FLAD1, NUCLEOLIN, SCAF4, TTPAL, ENSG00000232445, LRP11, AC127024.2, SIRT7, PAM, NOA1, ENSG00000249141, DERL3, ENSG00000248334, AKAP19, SEC61A2, NR1H2, HNRNPH3, ZDHHC18, HRK, ARL15, AC021549.1, EHD4,
ENSG00000277967, GPATCH2L, ENSG00000224497, SERPINB1, FKBP10, EPS15-AS1, RFC4, RNA5SP474, RAP2B, FAS, BCL2L12, NBPF25P, E2F6, NOSIP, BET1, ENSG00000164053, STXBP5, PROZ, ENSG00000280211, AP3B2, MYRF, NNT, PARD6G, GSDMD, OAF,
ALKBH3, EMBP1, SLC48A1, PGP, RMDN3, MARCHF10, TSEN2, ENSG00000214455, POU2AF3, LOC124908064, ISOC1, SLC2A5, MTR, RBM12, ENSG00000248121, XKR9, BCAM, MIR5684, HS2ST1, ENSG00000223935, MED4, AC104521.1, BTG2, AC073050.1, SPR,
RNASEH2A, MCTS2, OSTF1, GGT7, PIGQ, EFCAB5, DYRK1B, DHRS3, RMRP, SLC25A39, ENSG00000283411, SSH3, ARL6, ENSG00000272853, HPCAL4, CYP4F11, ENSG00000259826, ELL2, ENSG00000257341, MIMS2, PHYKPL, PTPN12, C2orf42, TDP1, MTAP,
KRTAP5-AS1, KBTBD3, RAD9A, WIPI1, HILPDA, HOXA5, MIR5087, AP1AR, PEX26, ADAM3A, CHPF2, INPP5A, ENSG00000228065, TAF10, CES1, TMEM51, C6orf52, SGSH, ENSG00000215006, MARCKS, KLF11, RPS9, ISCA2, ENSG00000259467, DRC8,
TMEM232, ENSG00000130703, RSPH1-DT, CCND2, FRG1FP, SDK1, FMNL2, UBAC2, WDR47, ENSG00000120709, NT5M, GAPVD1, ST20-MTHFS, MED9, ENSG00000237797, H2BC12, LHX6, RPL21P29, TTC3, ROMO1, CYP46A1, DAB2, DDHD1-DT, KHDC1, TRAFD1,
CEP126, MAP3K3, N4BP3, RHOT1, FBXO9, TVP23B, PHOSPHO2, KIF21B, SARS2, ABHD17B, ST7-OT4, ZSCAN26, PLEKHA4, KRT8, ENSG00000274845, LGALS3BP, KRT10-AS1, ESRP1, CAPRIN2, CCDC169-SOHLH2, SEC24D, ZNF252P-AS1, COX8A, SYT5, ANKRD13C,
NAPEPLD, RPP25L, CLDN14-AS1, ELF2, ENSG00000226212, HYI-AS1, HNRNPUL2-BSCL2, TMEM237, ENSG00000274259, FKBP5, RPP38, TIMP2, AC013472.2, ENSG00000228506, PNRC2, ENSG00000248227, ENSG00000265451, REXO4, RN7SL736P, CWC15, ANKRD20A3P, ENSG00000255121, SMARCAL1, IKZF4, CCDC22,
SLC25A44, ROBO1, MIR5695, ISG15, FAM86C1P, ENSG00000263126, SLC41A3-AS1, JUNB, SLC25A48, PPFIA3, NR5A1, SPESP1, AL020996.1, ENSG00000229766, PRSS8, FTCD-AS1, ADRA2C, TP53TG5, PCSK6, RTN4, SH3D19, APLP2, ITGA9-AS1, ITM2A, DLG4,
ADPRH, MIR5091, TPR, HOXB2, ZCCHC12, CDCA3, RNF43, AC104564.2, AC006449.1, GGA2, PLAT, FAM53A, PRKCG, DNPEP, AL137009.1, FKBPL, TMEM72-AS1, RN7SKP22, DYNC2LI1, AHSA1, CHP1, BPGM, TBXA2R, FIBCD1, HIF1AN,
STARD3, TIMM17B, CDYL, PROSER1, HEATR1, CALB2, AL360270.3, ADRA2B, SPARC, DYSF, GATD1, NUBP2, RUBCNL, RRP12, B3GALT9, ESCO1, SNHG10, PSMD7-DT, MIR6816, PARD6G-AS1, TSPAN5, LRFN3, STMN1, DUSP1, HACD2,
H2BC9, ENSG00000228293, AL050320.1, TAS1R1, ACAP3, RNU6-7, MLLT3, TMEM278, RNF44, TRIM35, CHST7, SLC24A1, INTS14, BCAT1, ARHGEF3, ENSG00000256407, MERTK, THAP9, LINC-PINT, LINC00665, ZMAT5, AL137798.1, LGMN, PACSIN3, S100P,
U2AF1, UPB1, USO1, ENSG00000232352, Z98752.4, AMMECR1, ENSG00000258038, WDFY2, UBTD2, MEN1, LOC102724560, CD48, PTPRCAP, AP001412.1, CLK1, SLCO2B1, LINC03143, CELSR1, GRK6, GARIN5A, PWWP2B, PTMS, AC084809.1, TRAPPC14, MOB3B,
LINC01144, TMEM205, LAMP2, OSGEPL1-AS1, DHRS12, PSMA1, RASAL2, AC026471.3, MIR5588, ZFP1, TPST2, BCL10, CERS5, NR1I3, RPL32, RABAC1, ADCY9, TAPBP, ZNF101, LMO4, NMT2, CTSC, ZNF876P, ALX4, ROPN1L,
ARHGAP25, TMEM143, ENSG00000259054, TMEM167B, DGAT1, SFRP4, RTTN, ENSG00000253666, KDM5A, CYP39A1, RHBDF2, ZBTB1, ADGRL1, CCDC40, RAB26, NOXA1, RHOG, GPHRB, LOC124901355, ENSG00000270441, EDARADD, DOCK8, TCEA2, PI4K2A, FER1L4,
SOCS3, MAGI2-AS3, ENSG00000257379, PINX1, AL360181.1, GUSBP2, AC009097.4, AKAP1-DT, GATA6-AS1, SMAD5, ASL, ARF3, CEP164, ATP13A2, WDR46, FGF11, EIF2B1, TMBIM1, EML5, RWDD3-DT, SMC4, NGFR, SLC44A2, AC013394.1, CEP57,
USP42, ASTE1, OBSCN-AS1, CCDC149, WARS2, LOC124904072, TMEM141, SRSF7, MIR193B, MAP3K13, SNURF, DENND6B, MYO5A, COLCA1, LOC105370947, MYO15B, GATD3, CDK18, NOB1, MYO18B, WDPCP, PABPC1L, B4GALT6, PICALM, FAM114A1,
ACSL4, PEDS1, TRAPPC4, ENSG00000180581, RBFADN, STK26, SP140L, PRKAB1, ENSG00000241622, TOM1L1, LOC107985532, WDCP, LARS2, CELSR3, XRCC2, ENSG00000271991, AL138831.1, SORD2P, MASTL, KAZN, ENSG00000279369, ENSG00000206417, ATP2B1, RNU6-1055P, REXO2,
RNVU1-6, CNDP2, HK2, AL513218.1, MARCHF6-DT, ZNF606-AS1, RPL36, AQP3, TAFA5, RETSAT, MTUS1-DT, ENSG00000223653, KCNN3, TMED8, SAP30-DT, GMCL1, VAPB, DHRS4L2, BICD2, PLCG1, TP53BP1, GAK, CAMSAP1, TMCO1, MAPK12,
SYT11, COQ5, LINC02361, ENSG00000282885, GRAMD2A, ENSG00000280852, FAM222A, MTIF3, EPC1, ENSG00000265257, ENSG00000217643, PM20D2, EIF2AK3, PARP12, THBS3-AS1, ADRM1, ENSG00000259132, DCUN1D1, MACROD1, ZNF529-AS1, RPL6P25, ENSG00000226659, NACA, ENSG00000267228, TMEM63A,
ENSG00000262801, COPZ2, SNORA24B, CARMIL2, ENSG00000259799, EIF2B2, CDKL1, ZNF100, TPM1, ZNF266, GMPR2, KLF14, TRIB2, TSLIG1, MIR219A1, ZNF724, SECISBP2, CORO6, FREM1, CASK, HIC1, ZSCAN9, FBXL12, GAREM2, AP1S2,
AC021188.1, HOXD3, SUV39H2, ARHGAP33, IPO8, OCRL, TRBV13, VWA8, ALDH9A1, LOXL3, MIR3132, ZMYM1, UBAP2L, UBE2D4, PACC1, MSMP, ZNF766, ESYT1, CERK, IRF2BP2, ASB16-AS1, RCCD1, LINC00334, DCK, CD101-AS1,
NPEPPSP1, TOMM7, C8orf76, NDUFS5, ENSG00000234174, NCKAP1, IQCH-AS1, ZNF324, VWA8-AS1, PEX13, DENND3-AS1, BSN-DT, HNRNPH1, FSD1L, GSK3B-DT, ZNF525, MYOM2, SLC19A3, AC008738.1, WDR1, PPM1A, DPP9, DERL2, RNPC3, STIL,
FAM227A, FHIP1A, ENSG00000212978, CABIN1, DGUOK-AS1, ACTR2, DPRXP4, UQCC2, TMEM183A, CACNA2D4, TCF15, H3C10, C1GALT1C1L, WIPI2, HSD17B11, SCYL3, LRRC56, PNMT, COMMD2, ENSG00000237945, ANXA2R-AS1, HYOU1, KMT5A, RNVU1-2, ENSG00000269054,
ENSG00000145979, CCND2-AS1, SLC35E1, ENSG00000236816, ZNF483, ENSG00000258655, PRRT3-AS1, RNF139-DT, IDS, MAGEA1, RNA5SP528, ENSG00000261242, SLC60A2, UBFD1, PCGF3, KIF21A, ENSG00000267125, PSKH1, MASCRNA, ENSG00000159239, KAT7, NELFCD, MRPL54, NICN1, UBR7,
ENSG00000266865, C2orf92, RAB11FIP5, FBLN1, PRDX4, MPDU1-AS1, ARPP19, GRINA, ENSG00000261202, LINC02249, IRAK2, ENSG00000234629, HDAC6, MRPS35, ENSG00000174840, TMEM272, SLX9, MIEN1, NMD3, MIRLET7I, SRCIN1, CHIC2, RPL35A, PROM1, MECP2,
CYP51A1-AS1, CNTNAP2, SPATA13, CADPS2, PRF1, FASTK, FSD1, AHCYL2, SS18, ZSWIM8-AS1, DNAH1, ZAR1L, RTF2, CFAP119, HIP1, PGAM1, GEMIN8, GABBR1, MIR6767, ZNF519, ABCB4, SNHG21, QPRT, GMDS, NOL3,
MYO1G, MAGIX, NCAPH2, RUFY2, AC010327.5, IFT140, LL0XNC01-250H12.3, ZBTB7C, RPF2, MIR185, MOV10, TCAP, LOC105370532, LINC01159, ELOVL4, CALML4, C1orf35, COMMD6, ALKBH5, ZNF829, MRPS2, SNAPC2, UBXN8, ENSG00000230104, SNTB1,
TGFB3, GRM4, USP4, DSEL-AS1, TXLNA, RXFP4, MBD5, CLOCK, ACACA, SERPINF1, PARD6A, AL031665.2, ENSG00000268790, PIK3CB, AL121992.2, RNU6-1291P, PIKFYVE, METTL27, PRKD1, ENSG00000234695, SLC39A7, KNTC1, PDXK, ENSG00000269755, LRRC61,
ZNF783, EDC3, PRKDC, UCP2, ENSG00000275559, BACH2, AL138767.1, RAB8B, DOCK6, NISCH, EVL, ZNF334, VPS37A, AP003068.3, ASB13, AL132857.1, PTPRK, LSM7, LINC02766, AREL1, KRT18P5, ENSG00000279569, VWDE, GARNL3, MNAT1,
AL160291.1, AGPAT5, ENSG00000253669, ZNF770, ENSG00000231920, GLRX3, HYAL3, DYNLT3, MIR6737, XRCC5, SEPTIN7P9, WAPL-DT, CTBP1, ATP6V0D1-DT, AC090844.2, ENSG00000196096, CEBPA, FOXF2-DT, UXT, LOC124907725, DAG1, ZNF502, TMEM64, STX8, JARID2-AS1,
SLC25A15, SLC25A12, LINC01775, ENSG00000231566, HIC2, TLR1, KCNK6, ATF3, EIF4G3, SLC30A5, TXNRD2, IL16, SEC23A, ENSG00000231840, PDE4A, AC020910.5, NFE2L2, CSAD, CHD1, EXOC5, ACO1, ZSWIM6, ENSG00000198106, MAST3, RTCB,
ZCWPW1, POGZ, ENSG00000281501, MOCS2, UFC1, DNLZ, SUV39H1, BLVRA, WDR82, SNX4, PPP1R26-AS1, PAN3, RAB42, MBNL2, MT2A, SPIRE1, MIR6825, SLC25A19, BABAM1, ENSG00000262099, PPP1R3B, EDEM1, RWDD3, CLASP1, TMPO-AS1,
AC005786.2, SNORD101, ENSG00000260479, USP3, ZNF563, STK24, BOD1, PHACTR4, XPR1, GRTP1, AGPAT1, XPO7, MIR378D2HG, UPP2, CEBPZ, MYO9B, REXO5, HCFC1-AS1, HNRNPA0, VRK3, TFCP2, IREB2, VPS9D1-AS1, PDIK1L, ZNF701,
MILIP, SEMA5B, SNORD56, MIR4730, ENSG00000274051, EGFL8, ENSG00000279075, RNVU1-23, ENSG00000274717, ENSG00000206120, TRAPPC6B, SMAP2, ATP5ME, FARSA-AS1, CYP2W1, PPP4R3B-DT, WNT1, FZD4-DT, HERC4, ENSG00000279491, GSTO2, RHBDD2, NUDT2, LIAS, CEP72,
AP004609.3, LSM2, HTRA3, ENSG00000258304, REN, SNORD95, ELP6, SHBG, TPCN2, ENSG00000277142, GCC1, SNORA25, CEPT1, CDK2AP1, ZNF439, TBCC, LOC124900275, MED20, CPT2, TSPOAP1, PJA2, PKN3, SDC2, SETD2, AC068790.6,
MTG1, AC015849.2, G6PD, CORO7, YJU2, PPP4R1, FTSJ1, EMP2, SORBS1, GNAZ, FAR2, ENSG00000228265, BECN1, AC024651.2, ENSG00000283117, ENSG00000261553, RAB4B, TSEN34, ZGLP1, URAHP, ZNF485, AC009133.4, PRKCH, SRBD1, SMG1P1,
ENSG00000256500, AHCYL1, ARHGAP27, SPATA2, FABP5, MED23, SSX2IP, ELMO3, ENSG00000249679, LINC02851, SKIC2, ENSG00000279713, PDE1B, RNU4-83P, MYBL1, EIF4E3, GNRHR2, TRPC4AP, RPL7AP44, HDX, ENSG00000250299, ENSG00000269580, FBXO43, CFAP410, ENSG00000258384,
USP51, RPS12, LRRC40, RARS1, TMEM187, ABL1, AL353708.3, PLEKHF1, AC096649.1, EGR2, PIGC, ENSG00000267552, STK3, ENSG00000251461, RNASET2, AL359711.2, RGCC, RHOA, UGP2, MPDZ, SF3A1, ZNF624, LPIN3, MAP3K1, DAD1,
GSE1, VCPKMT, ST6GALNAC2, SLC35D2, BAHD1, TGFBR3, TASOR2, CHTF18, ENSG00000236021, MIR6853, IL11RA, NPB, KCNK7, NDUFA9, ENSG00000228782, PGGHG, PGS1, ACBD4, ANKRD18B, TF, CHM, ARFGAP3, PPP1CC, TMEM44, GSTO1,
HSCB, MYO15A, CCDC68, BIN3, FEN1, KDELR1, CMTR1, FANK1, RNLS, NME9, MXRA7, ENSG00000272663, ENSG00000280033, H2AZ2-DT, MYL9, SDC4, GASK1B-AS1, CSKMT, SCIN, ARHGEF1, ZHX2, ISG20L2, UBQLN1-AS1, MOSPD3, NECAP2,
AC004803.1, MIR152, S1PR2, ROR2, CEP95, FRK, AC010271.2, SCAPER, DCAF15, ZNF445, KGD4, TXNDC9, MEMO1, SELENOOLP, ZNF618, AC104564.3, ASH2L, PEX10, AC073508.3, SEMA3C, AL357033.1, CLUL1, SIAH2, C19orf53, EEIG1,
TMSB10, NR4A3, MCM8-AS1, ARPC1B, CSNK1E, RAB43, ENSG00000279841, ENSG00000255045, DRAP1, PLAAT3, LACTB, SNX3, RASSF7, COA3, ENSG00000251151, RPF1, ZNF182, ZNF321P, LOC101930100, ABCA11P, NT5E, KCTD16, ZDHHC4, KDSR, CBLL1,
CCDC192, AC136624.1, GAS5, PUDP, CHRAC1, ABHD15, PPP2R5B, SULT6B1, ANKRD55-AS1, SELENOF, CKLF-CMTM1, USE1, FJX1, TUBB2BP1, C1QBP, POLR1A, ENSG00000256950, B4GALT1, PLK5, FNDC3A, PAFAH1B1, ATP6V1E1, TUBG1, MRFAP1L1, ENSG00000215023,
KLF6, PRPF8, RNU6-92P, SLC35D1, LMF2, MIR4482, ENSG00000265460, CWC27, PTCD2, GFI1B, STXBP5-AS1, ENSG00000280138, ENSG00000267348, ZBTB5, SNORD35B, CCZ1, SAMM50, P3H1, VSTM4, MAP1LC3B, ETV5, PPP1R21, SLC33A2, SNORD10, LOC124904890,
SEC31A, HSF2, SAMD4A, PUS7, SEC11C, SOAT1, ARL8B, ABCB9, AMN1-AS1, AL663074.1, APEX2, USP45, RBPMS-AS1, EIF2S1, CASP8AP2, NOMO1, TSSC2, ENSG00000234535, PTP4A2, NDUFS1, ENSG00000224157, SNAP47, GCH1, ENSG00000261575, GATM,
COPZ1, C15orf40, VPS16, CERCAM, ARCN1, COX4I1, SYT3, SF3B3, RARA, DNAAF19, ENSG00000220204, PTCD1, USP37, ELOB, NANOS3, NDUFB4, SMG7-AS1, ENSG00000273015, TDH-AS1, LAMC3, LOC107984643, RPRD1A, GAS2L3, TBXAS1, PBX3,
INTS2, OSBPL9, ATP5PF, NAB2, MTO1, LPCAT3, GON4L, ABHD16B, IL18, ZC3H14, TAC3, EXOC2, PHC3, UNC13B, NUP35, C10orf143, KLC3, ENSG00000105793, EBF1, PSTPIP2, STRBP, CAMK2N1, NAA11, CMTM8, OSGIN2
